Organism: Mus musculus
Source: miEAA, miRWalk GO mature

microRNAs (14):
- mmu-miR-26a-5p
- mmu-miR-124-3p
- mmu-miR-9-5p
- mmu-miR-200a-3p
- mmu-miR-210-3p
- mmu-miR-324-3p
- mmu-miR-136-5p
- mmu-miR-219a-5p
- mmu-miR-7b-5p
- mmu-miR-17-5p
- mmu-miR-541-5p
- mmu-miR-362-5p
- mmu-miR-223-3p
- mmu-miR-181a-5p

microRNA set: GO0031641 regulation of myelination
